Compound: PD090613
Species: Homo sapiens
Database: Probes & Drugs

Targets (4):
- OPRL1 (opioid related nociceptin receptor 1): cellular pActivity 8.74
- OPRK1 (opioid receptor kappa 1): cellular pActivity 7.85
- OPRM1 (opioid receptor mu 1): cellular pActivity 6.85
- OPRD1 (opioid receptor delta 1): cellular pActivity 5.88
